# CHEMBL202361

Organism: Homo sapiens
Source: Probes & Drugs

Targets (4):
- ENPP2 (ectonucleotide pyrophosphatase/phosphodiesterase 2): cellular pActivity 6.22
- LPAR1 (lysophosphatidic acid receptor 1): cellular pActivity 6.3
- LPAR2 (lysophosphatidic acid receptor 2): cellular pActivity 5.2
- LPAR3 (lysophosphatidic acid receptor 3): cellular pActivity 8.13
